Organism: Escherichia coli K-12
Source: Gene Ontology annotations
Aspect: molecular function
Evidence codes: IEA electronic annotation

Genes annotated directly (1):
- mmuM: enables, IEA

GO term: S-methylmethionine-homocysteine S-methyltransferase activity
Catalysis of the reaction: S-methyl-L-methionine + L-homocysteine = 2 L-methionine + H+.
Identifier: GO:0061627
Parent terms: is a S-methyltransferase activity
